Organism: Caenorhabditis elegans
Source: Gene Ontology annotations
Aspect: biological process
Evidence codes: IBA biological aspect of ancestor

Genes annotated directly: involved in, IBA (4):
- ced-10 (Ras-related protein ced-10)
- rac-2 (Ras-related protein rac-2)
- Y71H2AM.12 (Ras-related protein Rab-18)
- nish-1 (PX domain-containing protein)

GO term: Rac protein signal transduction
An intracellular signaling cassette in which a small monomeric GTPase of the Rac subfamily relays a signal.
Identifier: GO:0016601
Synonyms: Rac mediated signal transduction
Parent terms: is a small GTPase-mediated signal transduction
